Organism: Drosophila melanogaster
Source: Alliance of Genome Resources disease annotations
Evidence codes: IEA electronic annotation

Associated genes (1):
- dup (double parked): implicated via orthology, IEA based on CDT1 (Hsa)

Disease: Meier-Gorlin syndrome 4
A Meier-Gorlin syndrome that has material basis in homozygous or compound heterozygous mutation in the CDT1 gene on chromosome 16q24.
Identifier: DOID:0080515
Synonyms: CDT1-RELATED CONDITION; MGORS4
Parent terms: is a autosomal recessive disease; is a Meier-Gorlin syndrome
